Organism: Rattus norvegicus
Source: Alliance of Genome Resources disease annotations
Evidence codes: IAGP association of genotype and phenotype; IDA direct assay; IEA electronic annotation; IEP expression pattern; IMP mutant phenotype

Associated genes (35):
- Kit (KIT proto-oncogene receptor tyrosine kinase): marker, IEP PMID:24331700
- Ace (angiotensin I converting enzyme): marker, IEP PMID:31385307
- Abo2 (histo-blood group ABO system transferase 2): implicated via orthology, IEA based on ABO (Hsa)
- Pdcd10 (programmed cell death 10): marker via orthology, IEA based on PDCD10 (Hsa)
- Ifng (interferon gamma): implicated via orthology, IEA based on Ifng (Mmu)
- Cxcl2 (C-X-C motif chemokine ligand 2): marker, IEP PMID:18642776
- Mir21 (microRNA 21): marker via orthology, IEA based on MIR21 (Hsa)
- Afp (alpha-fetoprotein): marker, IEP PMID:2459091
- Golm1 (golgi membrane protein 1): marker via orthology, IEA based on GOLM1 (Hsa)
- Nthl1 (nth-like DNA glycosylase 1): marker, IEP PMID:20033472
- Vwf (von Willebrand factor): marker via orthology, IEA based on VWF (Hsa)
- Cxcl1 (C-X-C motif chemokine ligand 1): marker, IEP PMID:18642776
- Abo3 (histo-blood group ABO system transferase 3): implicated via orthology, IEA based on ABO (Hsa)
- Slco1b2 (solute carrier organic anion transporter family member 1B2): marker, IEP PMID:12127424
- Tnf (tumor necrosis factor): implicated, IMP PMID:15476865
- Spp1 (secreted phosphoprotein 1): implicated via orthology, IEA based on SPP1 (Hsa)
- Tsc2 (TSC complex subunit 2): marker, IEP PMID:20033472
- Sell (selectin L): implicated, IMP PMID:7534512
- Abo (ABO, alpha 1-3-N-acetylgalactosaminyltransferase and alpha 1-3-galactosyltransferase): implicated via orthology, IEA based on ABO (Hsa)
- Met (MET proto-oncogene, receptor tyrosine kinase): marker, IEP PMID:8781331 | marker via orthology, IEA based on MET (Hsa)
- Shc1 (SHC adaptor protein 1): marker, IEP PMID:15375560
- Nos2 (nitric oxide synthase 2): implicated, IDA PMID:21913985 | marker, IEP PMID:21913985
- Krt18 (keratin 18): implicated via orthology, IEA based on KRT18 (Hsa)
- Ogg1 (8-oxoguanine DNA glycosylase): marker, IEP PMID:14633694
- Il4 (interleukin 4): implicated, IDA PMID:9367542
- Faslg (Fas ligand): marker, IEP PMID:11290807 | marker via orthology, IEA based on FASLG (Hsa)
- Atp7b (ATPase copper transporting beta): implicated, IAGP PMID:3429843; IAGP PMID:3392951
- Lipc (lipase C, hepatic type): implicated, IDA PMID:7078435
- Plat (plasminogen activator, tissue type): marker via orthology, IEA based on PLAT (Hsa)
- F5 (coagulation factor V): marker via orthology, IEA based on F5 (Hsa) | marker, IEP PMID:15340576
- Pdcd1 (programmed cell death 1): marker via orthology, IEA based on PDCD1 (Hsa)
- Otc (ornithine transcarbamylase): marker, IEP PMID:8821709
- Cps1 (carbamoyl-phosphate synthase 1): marker, IEP PMID:8821709
- Cp (ceruloplasmin): marker, IEP PMID:19526092
- Tf (transferrin): implicated, IDA PMID:16480686

Further genes annotated to more specific terms (202):
Isg15, Stat4, Cd209al3, Zfhx3, Ggt1, Ifnar1, Vdr, Gstm2, Ccl2, Abcb1b, Itih4, Smad4, Tlr4, Fas, Xrcc1, Ddr1, RT1-CE1, Cd163, Cyp2d2, LOC120103159, Klrk1, Mthfr, Cyp2e1, Il2rb, Nlrp3,
Gpt, Mir155, Ifnl3, Slc11a1, Il10, Abcb11, Ppara, Cd209a, Col1a1, Cyp27b1, Icam1, Gstt1, Cxcl10, Prdm1, Itpa, Lep, Nr0b2, LOC120103160, Srebf1, Kir3dl1, Klrc1, Mpl, Il10rb, Ugt1a6a, Mx1,
RT1-CE16, Ctnnb1, Mx2, Lepr, Crp, Fgf19, Ptx3, RT1-Ha, RT1-Ba, Alb, Sting1, Dock8, Cyp2d4, Abcb1a, Mir223, Hras, Cd1d1, Eftud2, Cemip2, Apoa1, Tap1, Ido1, RT1-CE11, Ccl12, Cd209c,
Pdia3, Trem1, Ncr3, Tgfb1, Ncr1, Foxp3, Lrp1, Cd209d, Adar, Gpc3, Adipoq, Ccnd2, Nfkbia, Grap2, Vegfa, Aurka, RT1-A1, Ang, Tnfrsf1a, Ifngr1, Mir146a, RT1-Db2, Irf9, F2, Plau,
Ca2, Tert, Cd68, Nfkb1, Samhd1, Myd88, Igf2, Hmgcr, Il18, Abca1, Map4k4, Prex2, Il12a, Zc3h12a, Ifnl1, Aicda, RT1-Bb, Il33, Gstm1, Mir107, Mir122, Usp18, LOC120103162, Ppp1r15a, Ccl4,
Apoe, LOC120103158, Ccr3, Eif2ak3, Ifna12l, Cd209e, Nr1h4, Tlr9, Ccnd1, Ctla4, Lgals3, Ifnar2, Tnfaip3, Akt1, Clec4m, Tlr3, Ca1, Abcc2, Cd209al1, Il13, Krt8, Cd226, Tnfsf13b, Ugt1a1, RT1-Hb-ps1,
Myc, Ifna5, Slc10a1, Stat3, Gpt2, Slc6a4, Cd209el1, Prf1, Agt, Il12b, Cd274, Irf5, App, Keap1, Cyp7a1, Cldn1, Ccl5, RT1-B, Il2, Il27, Ccl3, Hrasl1, C2, RT1-CE2, Mbl2,
Ifna4l1, Jak1, Ahr, Cyp2d3, Cyp2d5, Stat2, Il1rl1, Mir181c, Eif2ak2, Ca9, Stat1, Ang2, RT1-Db1, Il6, Tlr2, Il1b, RT1-A2, Plaur, Ldlr, LOC120103161, Il21, Ifna4, Cpt1a, Ccr5, Dnase1,
RT1-M3-1, Nqo1

Disease: hepatitis
A liver disease that is characterized as an inflammation of the liver.
Identifier: DOID:2237
Parent terms: is a liver disease
Child terms with annotated genes: alcoholic hepatitis (34); viral hepatitis (188); Chronic Hepatitis (31)
